Gene list: GOBP_RISC_COMPLEX_ASSEMBLY
Species: Mus musculus
Database: MSigDB 2026.2.Mm, GO biological process
Description: RISC complex assembly
Exact source: GO:0070922

Members (12):
- Adar (adenosine deaminase, RNA-specific)
- Ago1 (argonaute RISC catalytic subunit 1)
- Ago2 (argonaute RISC catalytic subunit 2)
- Ago3 (argonaute RISC catalytic subunit 3)
- Ago4 (argonaute RISC catalytic subunit 4)
- Clp1 (CLP1, cleavage and polyadenylation factor I subunit)
- Dhx9 (DExH-box helicase 9)
- Dicer1 (dicer 1, ribonuclease type III)
- Prkra (protein kinase, interferon inducible double stranded RNA dependent activator)
- Tarbp2 (TARBP2, RISC loading complex RNA binding subunit)
- Tsn (translin)
- Tsnax (translin-associated factor X)
